multivesicular body membrane
Homo sapiens, Harmonizome dataset GO Cellular Component Annotations 2025

The lipid bilayer surrounding a multivesicular body. (Gene Ontology, GO_0032585)

Link: http://amigo.geneontology.org/amigo/term/GO:0032585
Set type: cellular component
Association: gene-cellular component associations from curated gene annotations
Measurement: association by literature curation

Genes (20):
ABCB6, ATP13A2, CD63, CHMP1A, CHMP1B, CHMP2A, CHMP2B, CHMP4B, CHMP4C, CHMP5, CHMP6, CHMP7, LAPTM4B, NSG2, PMEL, RAB27A, RAB27B, RNF103-CHMP3, SLC9A8, TMEM9
